Organism: Homo sapiens
Source: miEAA, miRPathDB GO Molecular function mature

microRNAs (1):
hsa-miR-22-3p

microRNA set: oligosaccharide binding
